Organism: Homo sapiens
Source: Harmonizome dataset HMDB Metabolites of Enzymes
Set type: metabolite
Association: protein-metabolite associations by manual literature curation
Measurement: association by literature curation

Genes (34):
- APOA1 (apolipoprotein A1)
- APOA4 (apolipoprotein A4)
- APOA5 (apolipoprotein A5)
- APOB (apolipoprotein B)
- APOC3 (apolipoprotein C3)
- APOE (apolipoprotein E)
- CD36 (CD36 molecule (CD36 blood group))
- CEL (carboxyl ester lipase)
- CES1 (carboxylesterase 1)
- CETP (cholesteryl ester transfer protein)
- CPT1A (carnitine palmitoyltransferase 1A)
- CPT1B (carnitine palmitoyltransferase 1B)
- CPT2 (carnitine palmitoyltransferase 2)
- DGAT1 (diacylglycerol O-acyltransferase 1)
- DGAT2 (diacylglycerol O-acyltransferase 2)
- LIPA (lipase A, lysosomal acid type)
- LIPC (lipase C, hepatic type)
- LIPE (lipase E, hormone sensitive type)
- LIPF (lipase F, gastric type)
- LIPG (lipase G, endothelial type)
- LPL (lipoprotein lipase)
- MGLL (monoglyceride lipase)
- MOGAT1 (monoacylglycerol O-acyltransferase 1)
- MOGAT2 (monoacylglycerol O-acyltransferase 2)
- MOGAT3 (monoacylglycerol O-acyltransferase 3)
- MTTP (microsomal triglyceride transfer protein)
- P4HB (prolyl 4-hydroxylase subunit beta)
- PLB1 (phospholipase B1)
- PNLIP (pancreatic lipase)
- PNLIPRP1 (pancreatic lipase related protein 1)
- PNLIPRP2 (pancreatic lipase related protein 2 (gene/pseudogene))
- PNPLA3 (patatin like domain 3, 1-acylglycerol-3-phosphate O-acyltransferase)
- PNPLA4 (patatin like domain 4, phospholipase and triacylglycerol lipase)
- SLC27A1 (solute carrier family 27 member 1)

Gene set: TG(15:0/22:5(4Z,7Z,10Z,13Z,16Z)/22:1(13Z))
Link: http://www.hmdb.ca/metabolites/HMDB43610
